ATF1 (activating transcription factor 1)
Homo sapiens, ChEA3 tissue library, endocrine glands

Content: genes co-expressed with the factor in samples of this tissue

Co-expressed genes (300):
CTC-441N14.4, H3C6, SLU7, LNP1, RBM14-RBM4, ZNF324B, ANKRD34A, RNF39, ADRB2, CHUK, PMS2P7, PXT1, AL022578.1, RP11-540D14.8, AC003002.6, BTBD10P2, CDC42P1, TRIM80P, OR2K2, ZNF8-ERVK3-1, H2AC10P, WRAP53, HELQ, LONRF2P2, BNIP3P39,
RP11-3K24.3, H2AC12, AC003002.4, RP11-475E11.9, FCF1P1, SMR3B, SAXO1, GNAT2, BPIFA4P, SETP3, KLF1, AC026954.6, HDC, AC011295.1, U91328.2, RP11-54F2.1, CH17-124M20.1, TRAV4, HNRNPCL3, TLK1P1, LRRC53, TRAV26-2, ZNF474, PITX2, DNAJB4,
MYADML2, HNRNPCL4, H2BC20P, TBC1D23, SGCG, RP11-554D15.2, KLHL38, RP11-259G18.1, RP11-336N8.3, CYCSP26, GTF2F2P2, BCRP8, TMPRSS5, SUPT20HL1, SOX21, RP11-723O4.6, TGM7, ZNF263, RPL12P2, OR10AE3P, APOA5, ANKRD34C, RP11-382B18.3, CRCT1, AC067940.1,
RP4-614C10.1, EIF1AX, TNMD, PPDPFL, CTD-2224J9.8, TMPRSS11E, DIPK1C, DEFA4, FOXA1, ZNRF2P3, RP11-90E9.1, CLCA1, CIMAP1A, RP11-720N19.1, TRAV10, HRCT1, AC005077.8, FAM74A3, ROPN1, AC000078.5, H3C11, QRICH1, PROCA1, MAB21L1, TREHP1,
ZC3H11B, SOX3, RP11-849F2.7, TRAF6, RP11-383G6.4, SDR42E2, RP4-791K14.2, RP11-311D14.1, CNOT4, FXYD3, TRBV10-3, RP11-343C2.10, PMS2CL, RP11-573M3.3, UCP3, SLC10A1, PACSIN1, H2BC6, SOX10, VN1R83P, FBXO39, SOX2, CTD-2006C1.13, AC004076.9, H4C16,
POU5F1P3, CCR10, TTC33, MAGED4, APOA4, HMGB3P22, RPS6P7, RFESD, PCDHB6, SUMO2P17, ZNF628, RP11-797J4.1, HOXA13, JMJD6, H2BC8, H2BC7, H3-7, C19orf81, PMS2P1, ADRB1, CERS3, ABCB5, PRPF3, TMEM69, GJA1P1,
BEST3, H2BC21, MEX3C, TULP1, SPRTN, AL590762.11, CLC, PKDREJ, FNDC11, NPM1P24, HSD11B1, SEPTIN7P9, C2orf42, ZNF586, CTD-3222D19.2, MFSD8, DNAJB12, C2CD4B, LRRC14B, FP325317.1, TEX22, RP11-268I9.1, KCNE4, MYPN, FXYD1,
RAB4B-EGLN2, ANKRD36BP1, ING1, H2BC15, CCT6B, SLC39A2, RP11-211G3.2, AC008268.2, ENPP7P2, ASB2, TRMT10A, CDC42SE1, CLDND2, NPPC, GPHRB, AC069368.3, C12orf42, ARMCX5, MTCO1P48, NTF4, APPBP2, VN1R81P, SLC26A3, TTC24, RTL3,
FRS2, ZGPAT, ARHGAP11B, RP11-210N13.1, MOSPD2, DPY19L2P3, MFRP, C6orf52, SDR16C5, TRAT1, RTL1, PMS2P2, ZBED8, LOC100421166, GSC, SPRR3, SLC7A6OS, MAPRE1, CTD-2554C21.1, TTC32, CSF3, LRRC40, CAPNS2, ADGRF3, DMRTA1,
SLC7A5P2, CAV3, GCH1, AD000671.6, SMPX, H2BP2, KRT6B, SRFBP1, AFG2B, BRD2, LEMD3, RPL4, AC073052.1, DBP, AC004985.12, NECAP1, ZBTB21, AC008694.3, MMGT1, ABHD5, ICOS, ELL, PPM1B, HES1, IL32,
H2AC19, RP4-613B23.5, CCNK, RP11-729L2.2, SEMA6C, VCPKMT, CH17-270A2.2, NKX2-3, EAPP, COQ10B, RP11-195F19.5, TMEM121B, AC018755.18, H2BC3, TMPRSS11F, H4C11, H4C5, PAX7, AC099535.4, CDKN2AIP, METTL1, AC092570.3, ANAPC10, EEF1A1P2, PPP4R3B,
NRARP, H4C8, ELF5, CHEK2P2, LIN28AP1, PPP3R1, RFK, SESTD1, YY1AP1, USP43, TFAP2B, REM2, RP11-578F21.1, AC004980.7, ITGB1BP2, KERA, H2BC18, CTD-2006C1.10, NPM1P14, TRIM13, ZBTB18, MED26, G2E3, TNFSF9, SNHG33
